Lithium (Li)
Homo sapiens, miEAA, SM2miR mature

microRNAs (4):
hsa-miR-221-3p, hsa-miR-34a-5p, hsa-miR-152-3p, hsa-miR-155-5p
